hydrolase activity
Mus musculus, miEAA, miRPathDB GO Molecular function mature

microRNAs (7):
mmu-miR-133b-3p, mmu-miR-148a-3p, mmu-miR-148b-3p, mmu-miR-152-3p, mmu-miR-1905, mmu-miR-1960, mmu-miR-654-5p
